regulation of tumor necrosis factor-mediated signaling pathway
Homo sapiens, Harmonizome dataset GO Biological Process Annotations

Any process that modulates the rate or extent of the tumor necrosis factor-mediated signaling pathway. The tumor necrosis factor-mediated signaling pathway is the series of molecular signals generated as a consequence of tumor necrosis factor binding to a cell surface receptor. (Gene Ontology, GO_0010803)

Link: http://amigo.geneontology.org/amigo/term/GO:0010803
Set type: biological process
Association: gene-biological process associations from curated gene annotations
Measurement: association by literature curation

Genes (16):
ADIPOQ APOA1 F2RL1 GAS6 GSTP1 HIPK1 PELI3 PRKN PTPN2 PYCARD RFFL SHARPIN SPHK1 SYK TRAIP ZNF675
